Influenza A
Homo sapiens, miEAA, miRPathDB KEGG mature

microRNAs (46):
hsa-miR-3115, hsa-miR-6853-5p, hsa-miR-519d-3p, hsa-miR-625-3p, hsa-miR-326, hsa-miR-146a-5p, hsa-miR-155-5p, hsa-miR-585-3p, hsa-miR-203a-3p, hsa-miR-15b-5p, hsa-miR-30a-5p, hsa-miR-34a-5p, hsa-miR-6730-5p, hsa-miR-4320, hsa-miR-106b-5p, hsa-miR-15a-5p, hsa-miR-494-3p, hsa-miR-29a-3p, hsa-miR-184, hsa-miR-17-5p, hsa-miR-20b-5p, hsa-miR-214-3p, hsa-miR-34b-3p, hsa-miR-29b-3p, hsa-miR-106a-5p,
hsa-miR-125b-5p, hsa-miR-3134, hsa-miR-125a-5p, hsa-miR-7-5p, hsa-miR-802, hsa-miR-21-5p, hsa-miR-221-3p, hsa-miR-381-5p, hsa-let-7i-3p, hsa-miR-451a, hsa-miR-18b-3p, hsa-miR-93-5p, hsa-miR-139-5p, hsa-miR-126-3p, hsa-miR-497-5p, hsa-miR-550a-3p, hsa-miR-16-5p, hsa-miR-143-3p, hsa-miR-19a-3p, hsa-miR-365a-3p, hsa-miR-146b-5p
